CD40
Homo sapiens, Harmonizome dataset Pathway Commons Protein-Protein Interactions

CD40 molecule, TNF receptor superfamily member 5. This gene is a member of the TNF-receptor superfamily. The encoded protein is a receptor on antigen-presenting cells of the immune system and is essential for mediating a broad variety of immune and inflammatory responses including T cell-dependent immunoglobulin class switching, memory B cell development, and germinal center formation. AT-hook transcription factor AKNA is reported to coordinately regulate the expression of this receptor and its ligand, which may be important for homotypic cell interactions. Adaptor protein TNFR2 interacts with this receptor and serves as a mediator of the signal transduction. The interaction of this receptor and its ligand is found to be necessary for amyloid-beta-induced microglial activation, and thus is thought to be an early event in Alzheimer disease pathogenesis. Mutations affecting this gene are the cause of autosomal recessive hyper-IgM immunodeficiency type 3 (HIGM3). Multiple alternatively spliced transcript variants of this gene encoding distinct isoforms have been reported. [provided by RefSeq, Nov 2014] (NCBI Entrez Gene Database, 958)

Link: http://www.ncbi.nlm.nih.gov/gene/958
Set type: interacting protein
Association: protein-protein associations from low-throughput or high-throughput protein-protein interaction data
Measurement: association by data aggregation

Genes (106):
- ABCC4 (ATP binding cassette subfamily C member 4 (PEL blood group))
- ADGRL4 (adhesion G protein-coupled receptor L4)
- AKT1 (AKT serine/threonine kinase 1)
- ATP1B3 (ATPase Na+/K+ transporting subunit beta 3)
- ATP6V0A2 (ATPase H+ transporting V0 subunit a2)
- BAG3 (BAG cochaperone 3)
- BIRC2 (baculoviral IAP repeat containing 2)
- BSG (basigin (Ok blood group))
- CALR (calreticulin)
- CAV1 (caveolin 1)
- CBL (Cbl proto-oncogene)
- CD40LG (CD40 ligand)
- CD47 (CD47 molecule)
- CD59 (CD59 molecule (CD59 blood group))
- CD63 (CD63 molecule)
- CDC40 (cell division cycle 40)
- CLDND1 (claudin domain containing 1)
- DDX3X (DEAD-box helicase 3 X-linked)
- EMP1 (epithelial membrane protein 1)
- EMP3 (epithelial membrane protein 3 (MAM blood group))
- ERP44 (endoplasmic reticulum protein 44)
- FAP (fibroblast activation protein alpha)
- FBL (fibrillarin rRNA 2'-O-methyltransferase)
- GLMP (glycosylated lysosomal membrane protein)
- HGSNAT (heparan-alpha-glucosaminide N-acetyltransferase)
- HSPA4 (heat shock protein family A (Hsp70) member 4)
- HSPA8 (heat shock protein family A (Hsp70) member 8)
- ICAM2 (intercellular adhesion molecule 2)
- IKBKG (inhibitor of nuclear factor kappa B kinase regulatory subunit gamma)
- IL13RA2 (interleukin 13 receptor subunit alpha 2)
- IL4R (interleukin 4 receptor)
- JAK3 (Janus kinase 3)
- KATNA1 (katanin catalytic subunit A1)
- LAMP1 (lysosome associated membrane protein 1)
- LAMP2 (lysosome associated membrane protein 2)
- LNPEP (leucyl and cystinyl aminopeptidase)
- MAP2K4 (mitogen-activated protein kinase kinase 4)
- MAP3K1 (mitogen-activated protein kinase kinase kinase 1)
- MAP3K7 (mitogen-activated protein kinase kinase kinase 7)
- MAP3K8 (mitogen-activated protein kinase kinase kinase 8)
- MAPK10 (mitogen-activated protein kinase 10)
- MAPK11 (mitogen-activated protein kinase 11)
- MAPK14 (mitogen-activated protein kinase 14)
- MAPK8 (mitogen-activated protein kinase 8)
- MAPK9 (mitogen-activated protein kinase 9)
- MPZL1 (myelin protein zero like 1)
- MPZL2 (myelin protein zero like 2)
- MS4A1 (membrane spanning 4-domains A1)
- MYCBP (MYC binding protein)
- NCOA6 (nuclear receptor coactivator 6)
- NFKB1 (nuclear factor kappa B subunit 1)
- NFKBIA (NFKB inhibitor alpha)
- NPC1 (NPC intracellular cholesterol transporter 1)
- NPTN (neuroplastin)
- NSMAF (neutral sphingomyelinase activation associated factor)
- OBI1 (ORC ubiquitin ligase 1)
- OGT (O-linked N-acetylglucosamine (GlcNAc) transferase)
- PACC1 (proton activated chloride channel 1)
- PCMT1 (protein-L-isoaspartate (D-aspartate) O-methyltransferase)
- PIK3CA (phosphatidylinositol-4,5-bisphosphate 3-kinase catalytic subunit alpha)
- PIK3R1 (phosphoinositide-3-kinase regulatory subunit 1)
- PLPP2 (phospholipid phosphatase 2)
- POLR2H (RNA polymerase II, I and III subunit H)
- PRNP (prion protein (Kanno blood group))
- PSMD1 (proteasome 26S subunit, non-ATPase 1)
- PTPRJ (protein tyrosine phosphatase receptor type J)
- RELA (RELA proto-oncogene, NF-kB subunit)
- RFC5 (replication factor C subunit 5)
- RIPK2 (receptor interacting serine/threonine kinase 2)
- SCARB2 (scavenger receptor class B member 2)
- SGK1 (serum/glucocorticoid regulated kinase 1)
- SLC11A2 (solute carrier family 11 member 2)
- SLC12A2 (solute carrier family 12 member 2)
- SLC15A4 (solute carrier family 15 member 4)
- SLC29A1 (solute carrier family 29 member 1 (Augustine blood group))
- SLC30A7 (solute carrier family 30 member 7)
- SLC36A4 (solute carrier family 36 member 4)
- SLC39A7 (solute carrier family 39 member 7)
- SLC3A2 (solute carrier family 3 member 2)
- SLC43A3 (solute carrier family 43 member 3)
- SLC46A1 (solute carrier family 46 member 1)
- SLC7A1 (solute carrier family 7 member 1)
- SLC9A7 (solute carrier family 9 member A7)
- SLCO3A1 (solute carrier organic anion transporter family member 3A1)
- SPPL2A (signal peptide peptidase like 2A)
- STAT5A (signal transducer and activator of transcription 5A)
- SUMO1 (small ubiquitin like modifier 1)
- SYPL1 (synaptophysin like 1)
- TANK (TRAF family member associated NFKB activator)
- TDP2 (tyrosyl-DNA phosphodiesterase 2)
- TMEM181 (transmembrane protein 181)
- TMEM87A (transmembrane protein 87A)
- TRAF1 (TNF receptor associated factor 1)
- TRAF2 (TNF receptor associated factor 2)
- TRAF3 (TNF receptor associated factor 3)
- TRAF3IP2 (TRAF3 interacting protein 2)
- TRAF4 (TNF receptor associated factor 4)
- TRAF5 (TNF receptor associated factor 5)
- TRAF6 (TNF receptor associated factor 6)
- TSPAN3 (tetraspanin 3)
- TXN (thioredoxin)
- UBE2N (ubiquitin conjugating enzyme E2 N)
- UGGT1 (UDP-glucose glycoprotein glucosyltransferase 1)
- USP15 (ubiquitin specific peptidase 15)
- XRCC5 (X-ray repair cross complementing 5)
- XRCC6 (X-ray repair cross complementing 6)
